# Thap2 (THAP domain containing, apoptosis associated protein 2)

Organism: Mus musculus
Source: DoRothEA, low-confidence levels D and E
Confidence scale: A (highest, curated) to E (lowest, predicted from motifs or co-expression)

Confidence E, positive mode of regulation (328):
1110059E24Rik, 1700030J22Rik, 4921524J17Rik, Acr, Acyp1, Ahsa1, Amn1, Ankrd46, Apba3, Aplf, Arhgef33, Arl10, Arl6, Armcx2, Atg4c, Atp2c1, Atpsckmt, AU022252, Aup1, B020011L13Rik, Bag2, Bag4, Banf1, Banp, Bbs10,
Bbs9, Birc2, Bloc1s5, Bscl2, C87436, Cacybp, Carnmt1, Casp1, Casp9, Ccdc71, Ccdc90b, Ccna2, Cct6b, Cdc26, Cdk10, Cep135, Cep19, Cetn3, Cfdp1, Cgas, Cggbp1, Chek2, Chordc1, Chrm4, Cibar1,
Cirbp, Cisd2, Cldn12, Cmtm1, Cnep1r1, Commd10, Cpox, Creld1, Crem, Cript, Crlf3, Cstf3, Ctnnbip1, Cwc15, Cyp39a1, D030056L22Rik, Daam2, Ddb1, Ddx19a, Ddx19b, Dhdds, Dhx34, Dipk2a, Dna2, Dnaja1,
Dnaja4, Dnajc9, Dnase1, Dnase1l2, Doc2a, Dpagt1, Dpy30, Dusp19, E2f5, Eprs1, Ergic2, Exd2, Exosc3, Fam149b, Fam167b, Fam227a, Fance, Fastkd1, Fbxo4, Fbxo48, Fbxo5, Fkbp3, Fkbp4, Fkbp5, Flrt1,
Fnta, Fxr1, Gdap2, Gemin6, Ggcx, Gin1, Gkap1, Glipr1l2, Gnpat, Gpbp1, Greb1l, Grin2c, Grm2, Gtf2e2, H2bc14, H2bc18, Herc4, Hibch, Hikeshi, Hnrnpul1, Hp1bp3, Hrct1, Hsp90ab1, Hspa1a, Hspa1b,
Hspa1l, Hspd1, Hsph1, Htra2, Ifih1, Ift46, Igip, Ints7, Ints8, Irf2, Jrkl, Kat2a, Katnbl1, Kctd6, Klrg1, Kptn, Lig4, Lman2l, Lrif1, Lrrc37a, Lsm7, Lsmem1, Lyrm7, Lysmd2, Mamdc4,
Marcks, Mboat7, Mcmdc2, Med31, Mettl4, Mettl6, Mex3a, Mex3b, Mims1, Mitd1, Morc3, Mplkip, Mrpl18, Mrpl46, Mrpl48, Mrps31, Mrps5, Mrps6, mt-Nd6, Mtif3, Mypop, Naglu, Napa, Napepld, Nars2,
Nkrf, Npc1l1, Nudt16, Nudt16l2, Nudt3, Nudt9, Oma1, Osgepl1, Oxa1l, P4ha1, Pacc1, Papola, Parp16, Pcid2, Pcmtd2, Pcsk7, Pdcd7, Pex16, Pex6, Phf14, Phf6, Pigf, Plau, Pld6, Plekha8,
Plpbp, Polb, Ppid, Ppp2r5b, Prepl, Prkab1, Ptcd2, Ptges3, Ptgr3, Pura, Pus10, Pygo2, Qrich2, Rad52, Rad54b, Rad54l2, Rala, Rarg, Rbm12b1, Rbm12b2, Rbm14, Rbm3, Rbm4, Rbm4b, Rccd1,
Rchy1, Rfc4, Rfk, Rgs17, Rpe, Rps6kb1, Rsph4a, Sdhaf3, Sema4f, Siah2, Sirt4, Slc23a3, Slc35e2, Slc44a3, Slc5a3, Smarcal1, Smim13, Smim30, Snapc1, Snapc1l, Snapc3, Snrnp48, Snupn, Sort1, Spin2d,
Spin2e, Spin2f, Spin2g, Srsf1, Ssty1, Ssty2, Stau2, Stip1, Stpg1, Stx16, Styxl1, Sugt1, Supt20, Supt6, Suv39h1, Taf1a, Taf7, Tbc1d24, Tbck, Tbpl1, Tcaim, Tefm, Tfb1m, Tfcp2l1, Thap1,
Thnsl1, Tlr5, Tmem170, Tmem216, Tmem218, Tmem68, Tmem81, Tmem86a, Tra2a, Traf2, Trappc5, Trim12a, Trim12c, Trim30a, Trim30c, Trim30d, Trim5, Trim68, Trim69, Trmt10a, Trmt1l, Trp53bp1, Tsacc, Tslp, Ttc5,
Tubd1, Ube2b, Ubqln4, Upf3b, Utp6, Wnt16, Xpo1, Yjefn3, Zbtb12, Zc3hav1, Zcchc9, Zfhx2, Zfp141, Zfp24, Zfp248, Zfp286, Zfp386, Zfp629, Zfp638, Zfp692, Zfp719, Zfp78, Zfp84, Zfp879, Zfyve19,
Zglp1, Zscan26, Zzef1
